Organism: Homo sapiens
Source: Harmonizome dataset DGIdb Drug Targets 2026
Set type: drug
Association: protein-drug associations by data aggregation and curation
Measurement: association by data aggregation

Genes (7):
- GPI (glucose-6-phosphate isomerase)
- GRB2 (growth factor receptor bound protein 2)
- FST (follistatin)
- GFAP (glial fibrillary acidic protein)
- NRG1 (neuregulin 1)
- MAPK14 (mitogen-activated protein kinase 14)
- PIK3CG (phosphatidylinositol-4,5-bisphosphate 3-kinase catalytic subunit gamma)

Gene list: RECOMBINANT HEREGULIN
Link: https://dgidb.org/results?searchType=drug&searchTerms=RECOMBINANT HEREGULIN
